Organism: Escherichia coli K-12
Source: Gene Ontology annotations
Aspect: molecular function
Evidence codes: IDA direct assay; IEA electronic annotation

Genes annotated directly (1):
- hcxB (hydroxycarboxylate dehydrogenase B): enables, IDA PMID:27941785; IEA

GO term: (2R)-hydroxyphenylpyruvate reductase [NAD(P)H] activity
Catalysis of the reaction: (2R)-2-hydroxy-3-(4-hydroxyphenyl)propanoate + NAD(P)+ = 3-(4-hydroxyphenyl)pyruvate + NAD(P)H + H+.
Identifier: GO:0047995
Parent terms: is a (2R)-2-hydroxyacid dehydrogenase (NAD+) activity
